GO term: protein import into peroxisome matrix, substrate release
Species: Gallus gallus
Database: Gene Ontology annotations
Description: The process by which the cargo protein is released into the peroxisomal matrix, following translocation across the membrane.
Identifier: GO:0044721
Parent terms: is a protein-containing complex disassembly; part of protein import into peroxisome matrix
Aspect: biological process
Evidence codes: IEA electronic annotation; ISS sequence or structural similarity

Genes annotated directly (2):
- PEX14 (peroxisomal biogenesis factor 14): involved in, IEA
- PEX5 (peroxisomal biogenesis factor 5): involved in, ISS
